Organism: Mus musculus
Source: Enrichr library KOMP2 Mouse Phenotypes 2022
Set type: genes associated with a phenotype
Resource: https://www.mousephenotype.org/

Genes (15):
Kdm8, Ik, Svep1, Pus1, Col18a1, Epb41l1, Aasdhppt, Eddm3b, Ppat, Plekha5, Dtnbp1, Diaph3, Ccdc28a, Hsf4, Abi2

Gene list: Abnormal Iris Pigmentation (MP:0005102)
